Organism: Aspergillus nidulans FGSC A4
Source: Gene Ontology annotations
Aspect: molecular function
Evidence codes: IBA biological aspect of ancestor

Genes annotated directly (1):
- ANIA_04417 (protein ndc1): enables, IBA

GO term: spindle pole body-nuclear membrane anchor activity
The binding activity of a molecule that brings together a mitotic spindle pole body and the nuclear membrane, in order to maintain specific membrane location of the spindle pole body.
Identifier: GO:0106166
Synonyms: nuclear membrane-spindle pole body anchor activity; spindle pole body nuclear membrane anchor activity
Parent terms: is a protein-membrane adaptor activity; is a spindle pole body anchor activity
